GO term: swim bladder formation
Species: Danio rerio
Database: Gene Ontology annotations
Description: The process that gives rise to the swim bladder. This process pertains to the initial formation of a structure from unspecified parts. The swim bladder is used by some fishes to maintain buoyancy and may function in addition as a sound producing organ, a sound receptor, and a respiratory organ.
Identifier: GO:0048797
Synonyms: gas bladder biosynthesis; gas bladder formation
Parent terms: is a animal organ formation; part of swim bladder morphogenesis
Aspect: biological process
Evidence codes: IGI genetic interaction; IMP mutant phenotype

Genes annotated directly (2):
- atoh8 (atonal bHLH transcription factor 8): acts upstream of or within, IGI with ZFIN:ZDB-MRPHLNO-051128-1, ZFIN:ZDB-MRPHLNO-170314-2 PMID:23836893; IMP PMID:23836893 | involved in, IMP PMID:23836893
- wnt7bb (wingless-type MMTV integration site family, member 7Bb): acts upstream of or within, IMP PMID:35790350
